C5orf34 (Homo sapiens): relations recorded in curated interaction databases

C5orf34 interacts with AGBL4 (BioGRID) [PMID 33961781]; AK9 (IntAct/BioGRID) [PMID 28514442, 33961781]; BBS7 (IntAct/BioGRID) [PMID 28514442, 33961781]; CHMP4B (BioGRID) [PMID 31586073]; CIT (BioGRID) [PMID 31586073]; CRYL1 (IntAct/BioGRID) [PMID 28514442, 33961781]; CSNK2B (BioGRID) [PMID 35271311]; DNAJA2 (BioGRID) [PMID 33961781]; DNAJC7 (IntAct/BioGRID) [PMID 28514442, 33957083, 33961781]; DOCK5 (IntAct/BioGRID) [PMID 28514442, 33961781]; DRC3 (BioGRID) [PMID 33961781]; DUSP16 (BioGRID) [PMID 33961781]; FKBP5 (BioGRID) [PMID 35271311]; GATD1 (IntAct/BioGRID) [PMID 28514442, 33961781]; GUSBP5 (BioGRID) [PMID 33961781]; IL17RA (IntAct/BioGRID) [PMID 28514442]; IQCF1 (IntAct/BioGRID) [PMID 28514442]; IRF3 (IntAct/BioGRID) [PMID 28514442, 33961781]; LURAP1 (BioGRID) [PMID 33961781]; OC90 (BioGRID) [PMID 33961781]; PKD1L2 (BioGRID) [PMID 33961781]; PPP4R1L (BioGRID) [PMID 33961781]; PRC1 (BioGRID) [PMID 31586073]; PRKN (BioGRID) [PMID 35256949]; PTGES3 (BioGRID) [PMID 33961781].
C5orf34 interacts with RAD51B (BioGRID) [PMID 33961781]; RCCD1 (IntAct/BioGRID) [PMID 28514442]; RFXANK (IntAct/BioGRID) [PMID 28514442]; THBS3 (IntAct/BioGRID) [PMID 26186194, 28514442, 33961781]; TKT (IntAct/BioGRID) [PMID 28514442]; XPO1 (BioGRID) [PMID 26673895].